alcohol dehydrogenase (NAD+) activity
Mus musculus, Gene Ontology annotations

Catalysis of the reaction: an alcohol + NAD+ = an aldehyde or ketone + NADH + H+.

Identifier: GO:0004022
Synonyms: aldo-keto reductase (NAD) activity
Parent terms: is a alcohol dehydrogenase [NAD(P)+] activity
Child terms with annotated genes: L-iditol 2-dehydrogenase (NAD+) activity (1); octanol dehydrogenase (NAD+) activity (1); all-trans-retinol dehydrogenase (NAD+) activity (32); 11-cis-retinol dehydrogenase (NAD+) activity (2); ethanol dehydrogenase (NAD+) activity (1); butanol dehydrogenase (NAD+) activity (1)
Aspect: molecular function
Evidence codes: IBA biological aspect of ancestor; IDA direct assay; IEA electronic annotation; ISO sequence orthology; ISS sequence or structural similarity; TAS traceable author statement

Genes annotated directly (6):
- Adh5 (alcohol dehydrogenase 5 (class III), chi polypeptide): enables, IEA; ISS; IBA; ISO
- Adh4 (alcohol dehydrogenase 4 (class II), pi polypeptide): enables, IDA PMID:10514444; IDA (occurs in stomach) PMID:518534; IDA (occurs in ovary) PMID:518534; IDA (occurs in epididymis) PMID:518534; 3 more
- Dhrs9 (dehydrogenase/reductase 9): enables, ISS; IEA; ISO
- Adh1 (alcohol dehydrogenase 1 (class I)): enables, TAS PMID:12027900; IDA (occurs in liver) PMID:518534; IDA (part of ethanol catabolic process) PMID:518534; IDA (occurs in liver) PMID:6370228; 4 more
- Adhfe1 (alcohol dehydrogenase, iron containing, 1): enables, IEA; IBA
- Adh7 (alcohol dehydrogenase 7 (class IV), mu or sigma polypeptide): enables, TAS PMID:12027900; IDA (occurs in stomach) PMID:518534; IDA PMID:6372555; IDA PMID:7026729; 3 more

Genes annotated directly: enables, IEA (11):
- Adh6a (alcohol dehydrogenase 6A (class V))
- Adh6b (alcohol dehydrogenase 6B (class V))
- Akr1b8 (aldo-keto reductase family 1, member B8)
- Dhrsx (dehydrogenase/reductase X linked)
- H6pd (hexose-6-phosphate dehydrogenase (glucose 1-dehydrogenase))
- Hsd17b10 (hydroxysteroid (17-beta) dehydrogenase 10)
- Hsd17b6 (hydroxysteroid (17-beta) dehydrogenase 6)
- Hsd3b1 (hydroxy-delta-5-steroid dehydrogenase, 3 beta- and steroid delta-isomerase 1)
- Hsd3b2 (hydroxy-delta-5-steroid dehydrogenase, 3 beta- and steroid delta-isomerase 2)
- Rdh16 (retinol dehydrogenase 16)
- Rdh5 (retinol dehydrogenase 5)

Further genes annotated to more specific terms (24):
Hsd17b13, Dhrs3, Rdh10, Akr1c12, Rdh16f2, Akr1c13, Rdh11, Akr1c18, Rdh7, Dhrs7c, Akr1c14, Rdh12, Akr1c6, Rdh9, Rdh19, Sord, Akr1cl, Rdh1, Sdr16c5, Akr1c19, Akr1c20, Sdr9c7, Rdh8, Akr1c21
